neuregulin receptor activity
Macaca mulatta, Gene Ontology annotations

Combining with a neuregulin, a member of the EGF family of growth factors, and transmitting the signal from one side of the membrane to the other to initiate a change in cell activity.

Identifier: GO:0038131
Synonyms: NRG receptor activity
Parent terms: is a transmembrane signaling receptor activity
Aspect: molecular function
Evidence codes: IBA biological aspect of ancestor; IEA electronic annotation

Genes annotated directly (3):
- ERBB3 (erb-b2 receptor tyrosine kinase 3): enables, IBA; IEA
- ERBB4 (erb-b2 receptor tyrosine kinase 4): enables, IEA
- RTN4R (reticulon 4 receptor): enables, IEA
